Relations of Homo sapiens SERPINB8 in curated interaction databases, through Pathway Commons

SERPINB8 interacts with ABCA9 (BioGRID) [PMID 33961781]; ACYP1 (BioGRID) [PMID 35831314]; AMTN (BioGRID) [PMID 33961781]; ANKRD39 (BioGRID) [PMID 33961781]; ARMT1 (BioGRID) [PMID 26344197]; ASCL1 (BioGRID) [PMID 33961781]; ATF2 (BIND) [PMID 15546613]; ATN1 (BioGRID) [PMID 33961781]; ATP6AP2 (BioGRID) [PMID 33961781]; BCL2 (BioGRID) [PMID 15231068]; C1orf35 (BioGRID) [PMID 33961781]; CAP1 (HPRD) [PMID 8761950]; CASP3 (BioGRID) [PMID 26344197]; CCR1 (BioGRID) [PMID 33961781]; CDK15 (IntAct/BioGRID) [PMID 28514442, 33961781]; CDKL5 (IntAct/BioGRID) [PMID 26186194, 28514442, 33961781]; CFAP298 (IntAct/BioGRID) [PMID 26186194, 28514442, 33961781]; COA5 (BioGRID) [PMID 33961781]; CR1L (BioGRID) [PMID 33961781]; CTH (BioGRID) [PMID 26344197]; CXCL14 (BioGRID) [PMID 33961781]; E2F1 (BIND) [PMID 11799066, 11799067]; E2F4 (BIND) [PMID 11799066, 11799067, 15525513]; EEIG1 (IntAct/BioGRID) [PMID 28514442, 33961781]; EMX2 (BioGRID) [PMID 33961781].
SERPINB8 interacts with F10 (BioGRID/HPRD) [PMID 9402754]; F2 (HPRD) [PMID 9402754]; FCF1 (IntAct/BioGRID) [PMID 28514442, 33961781]; FNDC5 (BioGRID) [PMID 33961781]; FURIN (BioGRID/HPRD) [PMID 9442015]; GOT1 (BioGRID) [PMID 33961781]; GPATCH2L (IntAct/BioGRID) [PMID 28514442, 33961781]; HES4 (BioGRID) [PMID 33961781]; HNF4A (BIND) [PMID 14988562]; IFNA4 (BioGRID) [PMID 33961781]; IMPA2 (BioGRID) [PMID 35831314]; ITPA (BioGRID) [PMID 26344197]; JUN (BIND) [PMID 15546613]; LARS1 (BioGRID) [PMID 22939629]; MAP7 (BioGRID) [PMID 33961781]; MCM2 (BioGRID) [PMID 25963833]; MOGAT3 (BioGRID) [PMID 33961781]; MYC (BIND) [PMID 15856024]; NDUFS5 (BioGRID) [PMID 33961781]; NHLH2 (BioGRID) [PMID 33961781]; NONO (IntAct/BioGRID) [PMID 28514442, 33961781]; ONECUT1 (BIND) [PMID 14988562]; OR13C3 (BioGRID) [PMID 33961781]; OR2A4 (BioGRID) [PMID 33961781]; OR2H2 (BioGRID) [PMID 33961781].
SERPINB8 interacts with PLXDC2 (IntAct/BioGRID) [PMID 28514442, 33961781]; POLR2A (BIND) [PMID 15899964]; POLR2H (BioGRID) [PMID 33961781]; POLR2L (BioGRID) [PMID 33961781]; PPP2R2B (BioGRID) [PMID 33961781]; PRDM12 (BioGRID) [PMID 33961781]; PRKCE (IntAct/BioGRID) [PMID 31980649]; PRR19 (BioGRID) [PMID 33961781]; PRSS1 (BioGRID/HPRD) [PMID 9402754]; PRSS16 (BioGRID) [PMID 33961781]; RB1 (BIND) [PMID 12391156]; RBL2 (BIND) [PMID 15525513]; REG3A (BioGRID) [PMID 33961781]; RIGI (BioGRID) [PMID 32513696]; RINL (BioGRID) [PMID 33961781]; RIPPLY3 (BioGRID) [PMID 33961781]; SARAF (BioGRID) [PMID 33961781]; SELENOF (BioGRID) [PMID 33961781]; SERPINB6 (IntAct/BioGRID) [PMID 28514442, 33961781]; SIX6 (BioGRID) [PMID 33961781]; SOX2 (BioGRID) [PMID 34732716]; SPICE1 (BioGRID) [PMID 33961781]; SSR3 (IntAct/BioGRID) [PMID 30021884]; SSUH2 (BioGRID) [PMID 33961781]; STX17 (BioGRID) [PMID 33961781].
SERPINB8 interacts with TAF1 (BIND) [PMID 12808131, 15899964, 15988478]; TAS2R8 (IntAct/BioGRID) [PMID 28514442]; TBC1D22B (IntAct/BioGRID) [PMID 28514442, 33961781]; TIFAB (IntAct) [PMID 32101751]; TOX4 (IntAct/BioGRID) [PMID 28514442, 33961781]; TRIM43 (BioGRID) [PMID 33961781]; TRIM67 (BioGRID) [PMID 36215168]; TSPAN6 (BioGRID) [PMID 33961781]; TTC5 (BioGRID) [PMID 26344197]; UGT1A3 (BioGRID) [PMID 33961781]; VAMP4 (BioGRID) [PMID 33961781]; WDR33 (BioGRID) [PMID 33961781]; ZBTB17 (BIND) [PMID 15856024]; ZC3HC1 (BioGRID) [PMID 33961781]; ZFYVE21 (BioGRID) [PMID 35831314]; ZIC1 (BioGRID) [PMID 33961781]; ZNF675 (BioGRID) [PMID 33961781]; ZNF713 (BioGRID) [PMID 33961781]; ZP3 (BioGRID) [PMID 33961781]; ZRSR2 (IntAct/BioGRID) [PMID 26186194, 28514442, 33961781].